Organism: Homo sapiens
Source: Probes & Drugs

Targets (4):
- CASP3 (caspase 3): biochemical pActivity 8.3
- CASP8 (caspase 8): biochemical pActivity 6.09
- CASP1 (caspase 1): biochemical pActivity 5.42
- CASP7 (caspase 7): biochemical pActivity 6.44

Compound: PD081917
